# Human rhinovirus A88 2C (P2-C)

Organism: Homo sapiens
Source: Enrichr library Virus-Host PPI P-HIPSTer 2020
Set type: human proteins that interact, or are predicted to interact, with a virus or viral protein
Resource: http://phipster.org/

Genes (32):
AFG2B, ATAD3A, ATM, BCS1L, BRCA1, CFTR, FANK1, FIGNL1, FN1, GRB2, KATNAL2, NFKBIA, NOTCH1, NVL, PSMC1, PSMC2, PSMC4, PSMC6, RAD23B, SIRT1, SPG7, SRC, STAT1, STAT3, TAP2,
TERF1, TERF2, TK1, UBC, UBD, VCP, YME1L1
